Organism: Homo sapiens
Source: Harmonizome dataset GO Biological Process Annotations 2025
Set type: biological process
Association: gene-biological process associations from curated gene annotations
Measurement: association by literature curation

Genes (11):
OTUB2 OTUD3 OTUD4 OTUD6A OTUD7A OTUD7B TNFAIP3 USP30 USP37 VCPIP1 YOD1

Gene set: protein K11-linked deubiquitination
A protein deubiquitination process in which a K11-linked ubiquitin chain, i.e. a polymer of ubiquitin formed by linkages between lysine residues at position 11 of the ubiquitin monomers, is removed from a protein. (Gene Ontology, GO_0035871)
Link: http://amigo.geneontology.org/amigo/term/GO:0035871
